Factor: pax-1 (Paired box protein 1 homolog)
Organism: Caenorhabditis elegans
Source: ChIP-Atlas target genes
Method: ChIP-seq peaks within 1 kb of the transcription start site, averaged over public experiments; at most 1,000 genes are listed

Genes ranked by mean peak score (133):
frm-5.2, srv-21, Y57G11C.8, F39E9.14, C55C3.8, C26H9A.3, Y80D4G.2, Y62E10A.3, srz-32, Y57G11C.1130, clec-9, egas-1, srt-28, C24B9.3, K08D8.6, K08D8.1, trf-2, ZK1053.2, clec-47, C53C11.4, Y71A12B.12, tyr-5, sre-47, snf-7, srh-246,
snt-5, Y51B9A.5, sdz-19, fbxa-75, K08E7.8, cka-2, srd-43, clc-23, Y1A5A.1, C36E8.6, ugt-24, C49A9.6, T13G4.4, rgs-8.2, rgs-8.1, Y105C5A.1272, Y105C5A.1268, asp-19, pck-2, str-52, srbc-20, Y8A9A.2, F44E5.4, fmo-2, Y62H9A.7,
acr-12, irld-1, sec-61.G, F32D8.13, fbxa-90, efl-1, sdpn-1, lntl-1, set-21, rpl-7A, rpl-3, tba-2, C47B2.2, pax-1, rfc-4, eef-1A.1, ZK1248.17, H41C03.3, hsp-60, Y22D7AL.10, hil-7, ftt-2, kola-3, ska-3, sco-1,
rps-19, rps-12, hsr-9, C01F1.6, rml-4, ins-39, his-62, his-61, ccar-1, tasp-1, rnf-113, K01G5.10, T26A8.4, pdtf-1, F33H2.8, F33H2.3, vig-1, unc-82, tub-2, mig-5, cct-1, Y71G12A.5, Y50E8A.5, rpl-35, nrfl-1,
serp-1.1, rpl-15, jtr-1, Y77E11A.7, Y54B9A.1, K11H12.8, K11H12.1, oac-12, cdc-48.1, Y43F4A.4, tra-3, set-16, rps-20, rpn-3, hsp-110, elk-2, ekl-4, drr-2, dld-1, nspg-9, hsp-1, eef-2, clsp-1, czw-1, F20D12.12,
set-26, cox-5A, tsr-2, crt-1, rps-27A, use-1, pas-3, chp-1
